Organism: Mus musculus
Source: miEAA, GO Annotations indirect mature

microRNAs (5):
- mmu-miR-133a-3p
- mmu-miR-1a-3p
- mmu-miR-210-3p
- mmu-miR-30e-5p
- mmu-miR-709

microRNA set: C4-dicarboxylate transport (GO:0015740)
